ICD10:G7
Homo sapiens, DISEASES (Jensen lab), knowledge channel; confidence from 1 to 5

Genes annotated directly (1):
- DYSF (dysferlin): confidence 3, AmyCo | confidence 5, MedlinePlus | confidence 4, UniProtKB-KW

Genes annotated directly: confidence 5, MedlinePlus (6):
- SMCHD1 (structural maintenance of chromosomes flexible hinge domain containing 1)
- DUX4 (double homeobox 4)
- CNBP (CCHC-type zinc finger nucleic acid binding protein)
- DMPK (DM1 protein kinase)
- MYH7 (myosin heavy chain 7)
- PABPN1 (poly(A) binding protein nuclear 1)

Genes annotated directly: confidence 5, MedlinePlus | confidence 4, UniProtKB-KW (41):
- EMD (emerin)
- SGCB (sarcoglycan beta)
- CRPPA (CDP-L-ribitol pyrophosphorylase A)
- FKRP (fukutin related protein)
- COL6A2 (collagen type VI alpha 2 chain)
- FKTN (fukutin)
- CAPN3 (calpain 3)
- PLEC (plectin)
- TNPO3 (transportin 3)
- SYNE1 (spectrin repeat containing nuclear envelope protein 1)
- LAMA2 (laminin subunit alpha 2)
- LARGE1 (LARGE xylosyl- and glucuronyltransferase 1)
- POMT1 (protein O-mannosyltransferase 1)
- GMPPB (GDP-mannose pyrophosphorylase B)
- TTN (titin)
- POMT2 (protein O-mannosyltransferase 2)
- POPDC3 (popeye domain cAMP effector 3)
- DAG1 (dystroglycan 1)
- TRIM32 (tripartite motif containing 32)
- B4GAT1 (beta-1,4-glucuronyltransferase 1)
- POMGNT2 (protein O-linked mannose N-acetylglucosaminyltransferase 2 (beta 1,4-))
- FHL1 (four and a half LIM domains 1)
- POMGNT1 (protein O-linked mannose N-acetylglucosaminyltransferase 1 (beta 1,2-))
- TRAPPC11 (trafficking protein particle complex subunit 11)
- RXYLT1 (ribitol xylosyltransferase 1)
- POGLUT1 (protein O-glucosyltransferase 1)
- HNRNPDL (heterogeneous nuclear ribonucleoprotein D like)
- TMEM43 (transmembrane protein 43)
- LMNA (lamin A/C)
- POMK (protein O-mannose kinase)
- SGCA (sarcoglycan alpha)
- B3GALNT2 (beta-1,3-N-acetylgalactosaminyltransferase 2)
- TCAP (titin-cap)
- DNAJB6 (DnaJ heat shock protein family (Hsp40) member B6)
- COL6A3 (collagen type VI alpha 3 chain)
- ANO5 (anoctamin 5)
- SGCD (sarcoglycan delta)
- POPDC1 (popeye domain cAMP effector 1)
- COL6A1 (collagen type VI alpha 1 chain)
- SGCG (sarcoglycan gamma)
- SYNE2 (spectrin repeat containing nuclear envelope protein 2)

Genes annotated directly: confidence 4, UniProtKB-KW (21):
- HMGCR (3-hydroxy-3-methylglutaryl-CoA reductase)
- CHKB (choline kinase beta)
- MYOT (myotilin)
- GGPS1 (geranylgeranyl diphosphate synthase 1)
- DPM3 (dolichyl-phosphate mannosyltransferase subunit 3, regulatory)
- DPM2 (dolichyl-phosphate mannosyltransferase subunit 2, regulatory)
- PYROXD1 (pyridine nucleotide-disulphide oxidoreductase domain 1)
- JAG2 (jagged canonical Notch ligand 2)
- COL12A1 (collagen type XII alpha 1 chain)
- CAV3 (caveolin 3)
- TOR1AIP1 (torsin 1A interacting protein 1)
- DPM1 (dolichyl-phosphate mannosyltransferase subunit 1, catalytic)
- LIMS2 (LIM zinc finger domain containing 2)
- TRIP4 (thyroid hormone receptor interactor 4)
- DES (desmin)
- GIPC1 (GIPC PDZ domain containing family member 1)
- BET1 (Bet1 golgi vesicular membrane trafficking protein)
- ITGA7 (integrin subunit alpha 7)
- GOSR2 (golgi SNAP receptor complex member 2)
- SNUPN (snurportin 1)
- INPP5K (inositol polyphosphate-5-phosphatase K)
